GO term: neural crest cell development
Species: Xenopus laevis
Database: Gene Ontology annotations
Description: The process aimed at the progression of a neural crest cell over time, from initial commitment of the cell to its specific fate, to the fully functional differentiated cell.
Identifier: GO:0014032
Parent terms: is a stem cell development; part of neural crest cell differentiation
Child terms with annotated genes: neural crest cell migration (21)
Aspect: biological process
Evidence codes: IEA electronic annotation; IEP expression pattern; IMP mutant phenotype; ISS sequence or structural similarity

Genes annotated directly (8):
- limd1.L (LIM domains containing 1 L homeolog): acts upstream of or within, IMP PMID:18331720; IEA
- klhl12.L (kelch like family member 12 L homeolog): acts upstream of or within, ISS
- pef1.L (penta-EF-hand domain containing 1 L homeolog): acts upstream of or within, ISS
- kbtbd8.S (kelch repeat and BTB (POZ) domain containing 8 S homeolog): acts upstream of or within, IEA
- kbtbd8.L (kelch repeat and BTB (POZ) domain containing 8 L homeolog): acts upstream of or within, IEA
- grem1.L (gremlin 1, DAN family BMP antagonist L homeolog): acts upstream of or within, IEP PMID:9660951
- wtip.S (WT1 interacting protein S homeolog): acts upstream of or within, IEA
- tshz1.L (teashirt zinc finger homeobox 1 L homeolog): acts upstream of or within, IMP PMID:16916510

Further genes annotated to more specific terms (20):
phactr4.S, wnt11b.L, wnt11.S, pwwp2a.S, snai2.S, kmt2d.L, hic1.L, adam11.L, gdnf.L, sdc4.L, snai2.L, elp3.L, gja1.L, btf3.S, pwwp2b.L, pwwp2b.S, tes.L, phactr4.L, foxd1.L, snai1.S
